GO term: L-methionine:2-oxoglutarate transaminase activity
Species: Arabidopsis thaliana
Database: Gene Ontology annotations
Description: Catalysis of the reaction: L-methionine + 2-oxoglutarate = 4-methylsulfanyl-2-oxobutanoate + L-glutamate.
Identifier: GO:0080099
Synonyms: L-methionine:2-oxoglutarate aminotransferase activity; L-methionine:alpha-ketoglutarate aminotransferase activity
Parent terms: is a L-methionine:oxo-acid transaminase activity
Aspect: molecular function
Evidence codes: IDA direct assay

Genes annotated directly (1):
- TAA1 (uncharacterized protein): enables, IDA PMID:18394996
